Organism: Xenopus laevis
Source: Gene Ontology annotations
Aspect: biological process
Evidence codes: IEA electronic annotation

Genes annotated directly (2):
- stxbp1.S (syntaxin binding protein 1 S homeolog): acts upstream of or within, IEA
- stxbp1.L (syntaxin binding protein 1 L homeolog): acts upstream of or within, IEA

Further genes annotated to more specific terms (5):
- fmr1.S (fragile X messenger ribonucleoprotein 1 S homeolog)
- fmr1.L (fragile X messenger ribonucleoprotein 1 L homeolog)
- scamp5.2.S (secretory carrier membrane protein 5 gene 2 S homeolog)
- scamp5.2.L (secretory carrier membrane protein 5 gene 2 L homeolog)
- syt7.L (synaptotagmin 7 L homeolog)

GO term: regulation of regulated secretory pathway
Any process that modulates the frequency, rate or extent of regulated secretory pathway.
Identifier: GO:1903305
Parent terms: is a regulation of exocytosis
Regulates: regulates regulated exocytosis
Child terms with annotated genes: regulation of calcium ion-dependent exocytosis (3); negative regulation of regulated secretory pathway (2); positive regulation of regulated secretory pathway (2); regulation of synaptic vesicle exocytosis (2)
